GO term: negative regulation of cytoplasmic translation
Species: Bos taurus
Database: Gene Ontology annotations
Description: Any process that stops, prevents or reduces the frequency, rate or extent of cytoplasmic translation.
Identifier: GO:2000766
Parent terms: is a negative regulation of translation; is a regulation of cytoplasmic translation
Regulates: negatively regulates cytoplasmic translation
Child terms with annotated genes: cytosolic ribosome hibernation (3)
Aspect: biological process
Evidence codes: IEA electronic annotation

Genes annotated directly: involved in, IEA (4):
- PARP16 (poly(ADP-ribose) polymerase family member 16)
- EIF2AK2 (eukaryotic translation initiation factor 2 alpha kinase 2)
- CPEB2 (cytoplasmic polyadenylation element binding protein 2)
- ALKBH3 (alkB homolog 3, alpha-ketoglutarate dependent dioxygenase)

Further genes annotated to more specific terms (3):
- A0AAF6DM04
- DAP (death associated protein)
- DAPL1 (death associated protein like 1)
